# MP_PITUITARY_GLAND_HYPOPLASIA

Organism: Mus musculus
Source: MSigDB 2026.2.Mm, Mammalian Phenotype Ontology

decrease in the number of normal cells in normal arrangement in the pituitary, typically resulting in decreased size

Members (8):
- Disp1 (dispatched RND transporter family member 1)
- Ghrh (growth hormone releasing hormone)
- Hes1 (hes family bHLH transcription factor 1)
- Ndst1 (N-deacetylase/N-sulfotransferase (heparan glucosaminyl) 1)
- Pitx2 (paired-like homeodomain transcription factor 2)
- Prop1 (paired like homeodomain factor 1)
- Sim1 (single-minded family bHLH transcription factor 1)
- Six6 (sine oculis-related homeobox 6)

Exact source: MP:0002659
